# gut

Organism: Drosophila melanogaster
Source: FlyEnrichr library Anatomy GeneRIF Predicted zscore
Set type: genes predicted for the term from their co-expression with genes already linked to it

Genes (11):
ed, goe, dally, pk, Cirl, Egfr, shg, gukh, Inx2, wit, crb
